Organism: Homo sapiens
Source: GeneSigDB
Tissue: Colon
Study organism: Human
Platform: Custom cDNA Array
Source paper: PMID 15972966, TableS2b1

Genes (44):
KLF2, PLA2R1, CRYAB, ATF3, CCN5, SLC14A1, CCL21, RGS2, IL6, FBLN2, SLIT2, ENPP1, GSN, C1S, C7, ADH1B, NPC2, SORCS1, LRP1, FGL2, C3, ABCA8, HBA1, HMGA2, AOX1,
THBD, SMOC2, PIWIL1, DDR2, DCN, CXCL12, CRABP1, TAMALIN, NRCAM, GBP1, SERPINF1, DPP6, GEM, HBB, SPON2, HBA2, SELE, MAN1A1, GATA5

Signature: Colon_Lacroix05_61genes
Supplementary table S2B: N/T- set Genes selected by ANOVA test  at p<0.01 performed for each of the 1859 filtered genes comparing PAX8 FTC negative for PAX8-PPAR? translocation with normal tissue. The 61 differentially expressed genes corresponding to the ?N/T- set? are reported in this table. The variation column represents the tumoral gene expression level in comparison with normal tissues.
